Organism: Homo sapiens
Source: Enrichr library TRRUST Transcription Factors 2019
Set type: curated targets of a transcription factor
Resource: https://www.grnpedia.org/trrust/

Genes (9):
OTC, APOA5, MLYCD, PCK2, MFN2, CYP2C9, CYP7A1, ALDOB, APOC3

Gene set: PPARGC1A human
